Organism: Homo sapiens
Source: Enrichr library Virus-Host PPI P-HIPSTer 2020
Set type: human proteins that interact, or are predicted to interact, with a virus or viral protein
Resource: http://phipster.org/

Genes (17):
- SMAD3 (SMAD family member 3)
- TERF2 (telomeric repeat binding factor 2)
- STAT3 (signal transducer and activator of transcription 3)
- GRB2 (growth factor receptor bound protein 2)
- CD8A (CD8 subunit alpha)
- STAT1 (signal transducer and activator of transcription 1)
- LILRB2 (leukocyte immunoglobulin like receptor B2)
- ARHGEF4 (Rho guanine nucleotide exchange factor 4)
- ITGA4 (integrin subunit alpha 4)
- TERF1 (telomeric repeat binding factor 1)
- VCAM1 (vascular cell adhesion molecule 1)
- KIR3DS1 (killer cell immunoglobulin like receptor, three Ig domains and short cytoplasmic tail 1)
- FN1 (fibronectin 1)
- B2M (beta-2-microglobulin)
- SRC (SRC proto-oncogene, non-receptor tyrosine kinase)
- ESR1 (estrogen receptor 1)
- LILRB1 (leukocyte immunoglobulin like receptor B1)

Gene set: Human adenovirus 16 19.3 kDa MHC class I antigen-binding glycoprotein precursor (gene: E3)
